Set: Human rhinovirus B4 2A (P2-A)
Species: Homo sapiens
Database: Enrichr library Virus-Host PPI P-HIPSTer 2020
Set type: human proteins that interact, or are predicted to interact, with a virus or viral protein
Resource: http://phipster.org/

Genes (15):
- ARHGEF4 (Rho guanine nucleotide exchange factor 4)
- FN1 (fibronectin 1)
- GRB2 (growth factor receptor bound protein 2)
- NPM1 (nucleophosmin 1)
- SFN (stratifin)
- SRC (SRC proto-oncogene, non-receptor tyrosine kinase)
- STAT1 (signal transducer and activator of transcription 1)
- STAT3 (signal transducer and activator of transcription 3)
- SUMO2 (small ubiquitin like modifier 2)
- YWHAB (tyrosine 3-monooxygenase/tryptophan 5-monooxygenase activation protein beta)
- YWHAE (tyrosine 3-monooxygenase/tryptophan 5-monooxygenase activation protein epsilon)
- YWHAG (tyrosine 3-monooxygenase/tryptophan 5-monooxygenase activation protein gamma)
- YWHAH (tyrosine 3-monooxygenase/tryptophan 5-monooxygenase activation protein eta)
- YWHAQ (tyrosine 3-monooxygenase/tryptophan 5-monooxygenase activation protein theta)
- YWHAZ (tyrosine 3-monooxygenase/tryptophan 5-monooxygenase activation protein zeta)
